# holoprosencephaly 3

Organism: Homo sapiens
Source: Rat Genome Database disease ontology annotations
Evidence codes: EXP inferred from experiment; IAGP association of genotype and phenotype; ISS sequence or structural similarity

A holoprosencephaly that has material basis in heterozygous mutation in the SHH gene on chromosome 7q36.

Genes annotated directly (1):
- SHH (sonic hedgehog signaling molecule): EXP from CTD; IAGP from ClinVar; IAGP from OMIM; 18 more

Identifier: DOID:0110875
Synonyms: HLP3; HPE3
Parent terms: is a autosomal dominant disease; is a holoprosencephaly
